Organism: Schizosaccharomyces pombe
Source: PomBase single-locus phenotype annotations

Genes whose perturbation gives this phenotype (11):
- scd1 (RhoGEF Scd1): scd1delta (deletion, microscopy) PMID:21849474
- asl1 (O-glucosyl hydrolase Asl1): asl1delta (deletion, microscopy) PMID:21849474
- pos1 (protein Pos1): pos1delta (deletion, microscopy) PMID:40931936
- rga4 (Rho-type GTPase-activating protein Rga4): rga4delta (deletion, microscopy) PMID:21849474
- ras1 (GTPase Ras1): ras1delta (deletion, microscopy) PMID:21849474
- efc25 (Ras guanine nucleotide exchange factor efc25): efc25delta (deletion, microscopy) PMID:21849474
- mpr1 (histidine-containing response regulator phosphotransferase Mpr1): mpr1delta (deletion, microscopy) PMID:21849474
- scd2 (Cdc42 GTPase complex scaffold subunit Scd2): scd2delta (deletion, microscopy) PMID:21849474
- ral2 (Ras1-Scd pathway protein Ral2): ral2delta (deletion, microscopy) PMID:21849474
- asp1 (inositol hexakisphosphate kinase/inositol pyrophosphate synthase): asp1delta (deletion, microscopy) PMID:21849474
- cpp1 (protein farnesyltransferase beta subunit Cpp1): cpp1delta (deletion, microscopy) PMID:21849474

Phenotype: viable elongated vegetative cell with increased cell diameter
A cell morphology phenotype in which a vegetative cell is viable, elongated, and has a greater diameter than normal.
Identifier: FYPO:0006617
Synonyms: viable elongated cell with increased cell diameter during vegetative growth; viable elongated vegetative cell with increased cell thickness; viable elongated vegetative cell with increased cell width
Parent terms: is a viable elongated vegetative cell; is a viable vegetative cell with increased cell diameter
